Organism: Homo sapiens
Source: DSigDB
Evidence: PubChem bioassay activity

Targets (2):
- DRD3 (dopamine receptor D3)
- TDP1 (tyrosyl-DNA phosphodiesterase 1): Potency 16.7889 uM

Compound: pramipexole
